chromosome condensation (GO:0030261)
Caenorhabditis elegans, WormEnrichr library GO Biological Process GeneRIF Predicted zscore

Set type: genes predicted for the term from their co-expression with genes already linked to it

Genes (200):
act-2, ani-1, ari-1.4, arle-14, asd-1, attf-2, B0205.1, bath-41, brc-1, brf-1, bub-3, bud-31, C02B10.4, C08F8.3, C09H10.5, C50B6.3, ccep-97, ccr-4, cdc-25.1, cdk-1, cdl-1, ced-2, ced-4, ced-9, chk-1,
cks-1, cpsf-4, crn-1, ctf-4, cyb-1, cyb-2.1, cyb-2.2, cyk-4, D2030.8, daf-18, dnj-23, dnsn-1, dpff-1, drsh-1, dscc-1, dsh-2, dvc-1, efl-1, ergo-1, evl-18, F07H5.10, F10E9.3, F13A7.14, F14D7.2, F14H3.4,
F14H3.5, F25H2.4, F26A1.1, F26F4.5, F26G5.1, F31B9.3, F40F8.11, F41G3.6, F48A11.4, F54D5.5, F56F11.4, fem-2, fsn-1, fzy-1, gfl-1, gld-3, gln-6, gpd-1, grp-1, haps-1, hcp-6, hda-1, hel-1, hrpa-1, hrpf-2,
hsr-9, htz-1, icp-1, ifet-1, isw-1, jhdm-1, jmjd-2, K05C4.7, K07A1.17, K09E3.7, kle-2, lag-1, lex-1, lin-53, lin-54, lin-65, lsd-1, M01E5.3, mbtr-1, mcm-10, mcm-2, mcm-3, mcm-4, mcm-7, meg-1,
meg-2, meg-3, meg-4, mei-1, mes-4, mex-1, mex-5, mex-6, mig-5, mis-12, mrg-1, nasp-2, npp-10, npp-18, npp-19, npp-8, nrd-1, oma-2, orc-1, orc-3, orc-4, par-2, pbrm-1, pcn-1, picc-1,
pid-3, pie-1, pig-1, plk-1, pola-1, pos-1, pph-4.2, pqn-51, pqn-59, pri-1, psf-3, puf-6, R05H5.3, R09F10.3, rad-51, rae-1, ran-1, rfc-1, rfc-3, rif-1.1, rnr-1, rpa-2, rpb-3, rsa-2, rsp-2,
rsp-4, rsp-6, rtfo-1, sam-4, saps-1, sas-6, scc-1, sgo-1, ska-1, smo-1, spat-1, spn-4, ssup-72, sup-17, swsn-2.2, swsn-6, swsn-7, T09B9.1, T12G3.6, T19H12.2, T20F5.6, T28D9.4, tam-1, tba-1, tba-2,
tbb-1, tbp-1, tdpt-1, top-2, tost-1, trcs-2, tsp-12, ubc-9, ubxn-4, ulp-2, unc-59, ung-1, vrk-1, W06B4.1, wapl-1, wdr-5.1, wdr-5.3, wee-1.3, xpo-1, xpo-2, Y37E11AL.3, Y4C6B.1, ZC53.1, zen-4, zipt-2.4
